Organism: Rattus norvegicus
Source: SMPDB, Enrichment Map gene sets
Note: members projected from human orthologs

Genes (7):
- Itpr1 (inositol 1,4,5-trisphosphate receptor, type 1)
- Plcb1 (phospholipase C beta 1)
- Gnaq (G protein subunit alpha q)
- Gnb1 (G protein subunit beta 1)
- Hrh1 (histamine receptor H 1)
- Prkcb (protein kinase C, beta)
- Nfkb1 (nuclear factor kappa B subunit 1)

Pathway: Mebhydrolin H1-Antihistamine Action
Identifier: SMP0061052
